# cryptococcosis

Organism: Danio rerio
Source: Alliance of Genome Resources disease annotations
Evidence codes: IEA electronic annotation

An opportunistic mycosis that results in fungal infection and has material basis in Cryptococcus neoformans or Cryptococcus gattii.

Associated genes (4):
- chia.2 (chitinase, acidic.2): marker via orthology, IEA based on Chia (Rno)
- chia.3 (chitinase, acidic.3): marker via orthology, IEA based on Chia (Rno)
- chia.4 (chitinase, acidic.4): marker via orthology, IEA based on Chia (Rno)
- chia.5 (chitinase, acidic.5): marker via orthology, IEA based on Chia (Rno)

Further genes annotated to more specific terms (5):
- hbl1 (hexose-binding lectin 1)
- hbl2 (hexose-binding lectin 2)
- hbl4 (hexose-binding lectin 4)
- mbl2 (mannose binding lectin 2)
- si:ch211-241b2.5 (si:ch211-241b2.5)

Identifier: DOID:12053
Synonyms: Busse-Buschke's disease; cryptococcal infection; cryptococcoses; European cryptococcosis; torula; Toruloses
Parent terms: is a fungal infectious disease; is a opportunistic mycosis
Child terms with annotated genes: cryptococcal meningitis (5)
